Organism: Homo sapiens
Source: DisGeNET, all sources
Class: Disease or Syndrome

Score 0.1 to 0.3 (2):
CLCN7, TCIRG1

Score below 0.1, mostly text-mined (22):
OSTM1 SNX10 TNFSF11 TNFRSF11A PLEKHM1 ADO CA2 TNF ANXA7 ATP6V1B1 CSK IFNG LRP5 SLC4A1 TRAF6 SLC4A4 HCAR1 ADCY10 MAGEE1 MAGEC3 HCA1 HCAR2

Disease: Autosomal Recessive Osteopetrosis
UMLS: C4272578
